Human rhinovirus A40 2A
Homo sapiens, Enrichr library Virus-Host PPI P-HIPSTer 2020

Set type: human proteins that interact, or are predicted to interact, with a virus or viral protein
Resource: http://phipster.org/

Genes (12):
- SFN (stratifin)
- ARHGEF4 (Rho guanine nucleotide exchange factor 4)
- YWHAE (tyrosine 3-monooxygenase/tryptophan 5-monooxygenase activation protein epsilon)
- GRB2 (growth factor receptor bound protein 2)
- YWHAB (tyrosine 3-monooxygenase/tryptophan 5-monooxygenase activation protein beta)
- STAT1 (signal transducer and activator of transcription 1)
- SRC (SRC proto-oncogene, non-receptor tyrosine kinase)
- YWHAH (tyrosine 3-monooxygenase/tryptophan 5-monooxygenase activation protein eta)
- YWHAG (tyrosine 3-monooxygenase/tryptophan 5-monooxygenase activation protein gamma)
- YWHAQ (tyrosine 3-monooxygenase/tryptophan 5-monooxygenase activation protein theta)
- STAT3 (signal transducer and activator of transcription 3)
- YWHAZ (tyrosine 3-monooxygenase/tryptophan 5-monooxygenase activation protein zeta)
